Organism: Mus musculus
Source: miEAA, miRPathDB GO Biological process mature

microRNAs (4):
- mmu-miR-3080-3p
- mmu-miR-206-3p
- mmu-miR-222-3p
- mmu-miR-532-5p

microRNA set: aromatic compound catabolic process
